Organism: Homo sapiens
Source: Rat Genome Database disease ontology annotations
Evidence codes: EXP inferred from experiment; IAGP association of genotype and phenotype

Genes annotated directly (1):
- KRT18 (keratin 18): EXP from CTD; IAGP from ClinVar PMID:25741868 | susceptibility, IAGP from OMIM

Disease: Familial Cirrhosis
Identifier: DOID:9007543
Parent terms: is a liver cirrhosis; is a genetic disease
